# transmembrane receptor protein tyrosine phosphatase activity

Organism: Homo sapiens
Source: Harmonizome dataset GO Molecular Function Annotations 2025
Set type: molecular function
Association: gene-molecular function associations from curated gene annotations
Measurement: association by literature curation

Combining with a signal and transmitting the signal from one side of the membrane to the other to initiate a change in cell activity by catalysis of the reaction: protein tyrosine phosphate + H2O = protein tyrosine + phosphate. (Gene Ontology, GO_0005001)

Genes (16):
- PTPN6 (protein tyrosine phosphatase non-receptor type 6)
- PTPRA (protein tyrosine phosphatase receptor type A)
- PTPRB (protein tyrosine phosphatase receptor type B)
- PTPRC (protein tyrosine phosphatase receptor type C)
- PTPRD (protein tyrosine phosphatase receptor type D)
- PTPRE (protein tyrosine phosphatase receptor type E)
- PTPRF (protein tyrosine phosphatase receptor type F)
- PTPRG (protein tyrosine phosphatase receptor type G)
- PTPRH (protein tyrosine phosphatase receptor type H)
- PTPRK (protein tyrosine phosphatase receptor type K)
- PTPRM (protein tyrosine phosphatase receptor type M)
- PTPRN2 (protein tyrosine phosphatase receptor type N2)
- PTPRR (protein tyrosine phosphatase receptor type R)
- PTPRT (protein tyrosine phosphatase receptor type T)
- PTPRU (protein tyrosine phosphatase receptor type U)
- PTPRZ1 (protein tyrosine phosphatase receptor type Z1)

Link: http://amigo.geneontology.org/amigo/term/GO:0005001
